GO term: GTP-dependent polyribonucleotide 5'-hydroxyl-kinase activity
Species: Candida albicans SC5314
Database: Gene Ontology annotations
Description: Catalysis of the reaction: GTP + 5'-dephospho-RNA = GDP + 5'-phospho-RNA.
Identifier: GO:0051730
Synonyms: GTP-dependent polyribonucleotide kinase activity; GTP-dependent RNA 5'-hydroxyl-kinase activity; GTP-dependent RNA kinase activity
Parent terms: is a GTP-dependent polynucleotide 5'-hydroxyl-kinase activity
Aspect: molecular function
Evidence codes: IDA direct assay; IMP mutant phenotype

Genes annotated directly (1):
- LIG1 (tRNA ligase): enables, IDA PMID:29165709; IMP PMID:29165709
